# cullin family protein binding

Organism: Candida albicans SC5314
Source: Gene Ontology annotations
Aspect: molecular function
Evidence codes: IBA biological aspect of ancestor; IEA electronic annotation

Binding to a member of the cullin family, hydrophobic proteins that act as scaffolds for ubiquitin ligases (E3).

Genes annotated directly (4):
- CAALFM_C306800CA (NEDD8 ligase): enables, IBA
- CAALFM_CR10610CA (anaphase promoting complex subunit 11): enables, IEA; IBA
- HRT1 (SCF ubiquitin ligase complex subunit): enables, IBA
- SKP1 (SCF ubiquitin ligase subunit): enables, IBA

Identifier: GO:0097602
Parent terms: is a protein binding
